Cell type: Germ cell, Fetal ovary
Species: Mus musculus
Database: CellMarker 2.0
Cell Ontology: CL:0000586
Papers: Two distinct pathways of pregranulosa cell differentiation support follicle formation in the mouse ovary. Proceedings of the National Academy of Sciences of the United States of America 2020 (PMID 32759216)
Tissue: Fetal ovary
Condition: normal

Marker genes (2):
- Dazl (deleted in azoospermia-like): experiment (PMID 32759216)
- Ddx4 (DEAD box helicase 4): experiment (PMID 32759216)
